Organism: Mus musculus
Source: MSigDB 2026.2.Mm, GO biological process

Members (5):
- Ptger4 (prostaglandin E receptor 4 (subtype EP4))
- Ptgs2 (prostaglandin-endoperoxide synthase 2)
- Lcn2 (lipocalin 2)
- Ar (androgen receptor)
- Ptger2 (prostaglandin E receptor 2 (subtype EP2))

Set: GOBP_POSITIVE_REGULATION_OF_HIPPOCAMPAL_NEURON_APOPTOTIC_PROCESS
positive regulation of hippocampal neuron apoptotic process
Exact source: GO:0110090
